Gene list: NADPH regeneration (GO:0006740)
Species: Danio rerio
Database: FishEnrichr library GO Biological Process GeneRIF Predicted zscore
Set type: genes predicted for the term from their co-expression with genes already linked to it

Genes (92):
- cdx1a (caudal type homeobox 1a)
- dlx3b (distal-less homeobox 3b)
- scinlb (scinderin like b)
- entpd1 (ectonucleoside triphosphate diphosphohydrolase 1)
- rgs2 (regulator of G protein signaling 2)
- lama1 (laminin subunit alpha 1)
- gata6 (GATA binding protein 6)
- slc16a1b (solute carrier family 16 member 1b)
- cebpa (CCAAT enhancer binding protein alpha)
- hes3 (hes family bHLH transcription factor 3)
- sting1 (stimulator of interferon response cGAMP interactor 1)
- wnt3a (wingless-type MMTV integration site family, member 3A)
- alcamb (activated leukocyte cell adhesion molecule b)
- cert1a (ceramide transporter 1a)
- tfap2c (transcription factor AP-2 gamma (activating enhancer binding protein 2 gamma))
- ptpn6 (protein tyrosine phosphatase non-receptor type 6)
- tp63 (tumor protein p63)
- slc26a3.1 (solute carrier family 26 member 3)
- ftr82 (finTRIM family, member 82)
- cers2b (ceramide synthase 2b)
- grhl1 (grainyhead like transcription factor 1)
- cd2ap (CD2 associated protein)
- nfkb1 (nuclear factor of kappa light polypeptide gene enhancer in B-cells 1)
- mnx2b (motor neuron and pancreas homeobox 2b)
- cd36 (CD36 molecule (CD36 blood group))
- ptgdsb.1 (prostaglandin D2 synthase b, tandem duplicate 1)
- spi1b (Spi-1 proto-oncogene b)
- mpeg1.1 (macrophage expressed 1, tandem duplicate 1)
- ifng1r (interferon gamma related)
- rbp7a (retinol binding protein 7a, cellular)
- cyp26a1 (cytochrome P450 family 26 subfamily A member 1)
- cxcl11.8 (C-X-C motif chemokine ligand 11, tandem duplicate 8)
- hlx1 (H2.0 like homeo box 1)
- anxa3a (annexin A3a)
- cyp2aa9 (cytochrome P450, family 2, subfamily AA, polypeptide 9)
- otx2a (orthodenticle homeobox 2a)
- wnt5b (wingless-type MMTV integration site family, member 5b)
- lft1 (lefty1)
- snx5 (sorting nexin 5)
- cldnb (claudin b)
- net1 (neuroepithelial cell transforming 1)
- ptbp1a (polypyrimidine tract binding protein 1a)
- tm4sf5 (transmembrane 4 L six family member 5)
- clint1a (clathrin interactor 1a)
- grk5 (G protein-coupled receptor kinase 5)
- ybx1 (Y box binding protein 1)
- upk3b (uroplakin 3b)
- prickle1a (prickle homolog 1a)
- mavs (mitochondrial antiviral signaling protein)
- znf148 (zinc finger protein 148)
- slc34a2a (solute carrier family 34 member 2a)
- ush1c (Usher syndrome 1C)
- ifi30a (IFI30 lysosomal thiol reductase a)
- aqp3a (aquaporin 3a)
- grhl3 (grainyhead like transcription factor 3)
- erbb3a (erb-b2 receptor tyrosine kinase 3a)
- klf2b (KLF transcription factor 2b)
- apol1 (apolipoprotein L1)
- pllp (plasmolipin)
- tnfrsf1a (tumor necrosis factor receptor superfamily, member 1a)
- mttp (microsomal triglyceride transfer protein)
- ihha (Indian hedgehog signaling molecule a)
- panx1a (pannexin 1a)
- grna (granulin a)
- lyn (LYN proto-oncogene, Src family tyrosine kinase)
- ism1 (isthmin 1)
- chrd (chordin)
- foxa3 (forkhead box A3)
- spast (spastin)
- myo5b (myosin VB)
- krt8 (keratin 8)
- ponzr1 (plac8 onzin related protein 1)
- her8a (hairy-related 8a)
- erbb2 (erb-b2 receptor tyrosine kinase 2)
- cebp1 (CCAAT/enhancer binding protein (C/EBP) 1)
- mpx (myeloid-specific peroxidase)
- nherf1a (NHERF family PDZ scaffold protein 1a)
- nos1 (nitric oxide synthase 1 (neuronal))
- hoxb1a (homeobox B1a)
- arf1 (ARF GTPase 1)
- rac2 (Rac family small GTPase 2)
- fgf24 (fibroblast growth factor 24)
- tm4sf4 (transmembrane 4 L six family member 4)
- apoa4b.1 (apolipoprotein A4 b, tandem duplicate 1)
- fabp2 (fatty acid binding protein 2, intestinal)
- elovl5 (ELOVL fatty acid elongase 5)
- jupa (junction plakoglobin a)
- cd79a (CD79a molecule, immunoglobulin-associated alpha)
- pax3b (paired box 3b)
- crabp2b (cellular retinoic acid binding protein 2, b)
- cfl1l (cofilin 1 (non-muscle), like)
- fabp1b.1 (fatty acid binding protein 1b, tandem duplicate 1)
